CEP85L (Homo sapiens): relations recorded in curated interaction databases

CEP85L interacts with ACAD11 (BioGRID) [PMID 33961781]; ACTR2 (BioGRID) [PMID 35271311]; APEX1 (BioGRID) [PMID 28986522]; BMI1 (IntAct) [PMID 34316702]; CEP128 (IntAct/BioGRID) [PMID 26638075]; CEP135 (BioGRID) [PMID 34079125]; CFAP184 (BioGRID) [PMID 33961781]; CLU (IntAct) [PMID 31413325]; CNTRL (IntAct/BioGRID) [PMID 26638075]; ITSN1 (BioGRID) [PMID 22558309]; KLHL40 (IntAct/BioGRID) [PMID 28514442, 33961781]; LZTS2 (BioGRID) [PMID 29395067]; MARK1 (BioGRID) [PMID 33961781]; MARK2 (IntAct/BioGRID) [PMID 19615732, 33961781]; MARK3 (BioGRID) [PMID 33961781]; NDC80 (BioGRID) [PMID 34079125]; NIN (BioGRID) [PMID 28718761]; NUP62 (BioGRID) [PMID 33961781]; PCM1 (BioGRID) [PMID 34079125]; PCNT (IntAct) [PMID 35914814]; PHKG2 (IntAct/BioGRID) [PMID 28514442, 33961781]; PIGT (IntAct/BioGRID) [PMID 28514442, 33961781]; PSMD9 (IntAct/BioGRID) [PMID 32296183]; RET (BioGRID) [PMID 34079125]; S100A3 (BioGRID) [PMID 33961781].
CEP85L interacts with TEX11 (IntAct/BioGRID) [PMID 32296183]; TUBA1A (IntAct) [PMID 27291054]; TUBB3 (IntAct) [PMID 27291054]; VIRMA (BioGRID) [PMID 29507755]; VSIG8 (BioGRID) [PMID 33961781]; YWHAB (IntAct/BioGRID) [PMID 35271311, 36931259]; YWHAE (IntAct/BioGRID) [PMID 35271311, 36931259]; YWHAG (IntAct/BioGRID) [PMID 35271311, 36931259]; YWHAH (IntAct/BioGRID) [PMID 36931259]; YWHAQ (IntAct/BioGRID) [PMID 36931259]; YWHAZ (BioGRID) [PMID 35271311]; ZNF417 (IntAct/BioGRID) [PMID 32296183].